Gene list: Tracheobronchomalacia
Species: Homo sapiens
Database: Enrichr library Rare Diseases AutoRIF Gene Lists
Set type: genes associated with a disease
Resource: https://amp.pharm.mssm.edu/geneshot/

Genes (50):
- ACTA2 (actin alpha 2, smooth muscle)
- AGER (advanced glycosylation end-product specific receptor)
- APC (APC regulator of Wnt signaling pathway)
- AXIN2 (axin 2)
- BCR (BCR activator of RhoGEF and GTPase)
- BMP4 (bone morphogenetic protein 4)
- CAD (carbamoyl-phosphate synthetase 2, aspartate transcarbamylase, and dihydroorotase)
- CD68 (CD68 molecule)
- COIL (coilin)
- CREBBP (CREB binding lysine acetyltransferase)
- CRP (C-reactive protein)
- DMD (dystrophin)
- DNASE1 (deoxyribonuclease 1)
- ERF (ETS2 repressor factor)
- FBN1 (fibrillin 1)
- FEV (FEV transcription factor, ETS family member)
- FGF2 (fibroblast growth factor 2)
- FLNA (filamin A)
- HP (haptoglobin)
- IDE (insulin degrading enzyme)
- IGHMBP2 (immunoglobulin mu DNA binding protein 2)
- LPA (lipoprotein(a))
- MAL (mal, T cell differentiation protein (MAL blood group))
- MKI67 (marker of proliferation Ki-67)
- MOK (MOK protein kinase)
- MSN (moesin)
- MSX1 (msh homeobox 1)
- MSX2 (msh homeobox 2)
- NOTUM (notum, palmitoleoyl-protein carboxylesterase)
- NUCLEOLIN (nucleolin multifunctional protein)
- PAH (phenylalanine hydroxylase)
- PALM (paralemmin)
- PIP (prolactin induced protein)
- PKD1 (polycystin 1, transient receptor potential channel interacting)
- POLE (DNA polymerase epsilon, catalytic subunit)
- PRKN (parkin RBR E3 ubiquitin protein ligase)
- SHH (sonic hedgehog signaling molecule)
- SLC26A2 (solute carrier family 26 member 2)
- SOX10 (SRY-box transcription factor 10)
- SOX9 (SRY-box transcription factor 9)
- SRF (serum response factor)
- TBP (TATA-box binding protein)
- TBX4 (T-box transcription factor 4)
- TBX5 (T-box transcription factor 5)
- TEF (TEF transcription factor, PAR bZIP family member)
- TRIO (trio Rho guanine nucleotide exchange factor)
- UCHL1 (ubiquitin C-terminal hydrolase L1)
- WLS (Wnt ligand secretion mediator)
- WNT5A (Wnt family member 5A)
- WNT7B (Wnt family member 7B)
